# BL1493 (NIPBL)

Organism: Homo sapiens
Source: Harmonizome dataset NURSA Protein Complexes
Set type: protein complex
Association: protein-protein complex associations by identification of protein in complex recovered using IP-MS
Measurement: protein complex by immuno-precipitation followed by mass spectrometry

Genes (78):
ARL11, ARL13B, BRCA1, CALML5, CDC5L, CFAP57, CNNM3, COPZ1, CSPG4, DACT2, DCD, DDB1, DDX5, DHX15, DSG1, DSP, EEF1A2, ERBIN, EXOSC3, EXOSC4, FAM216B, FNDC11, FOXD4L1, GBF1, HELLS,
HK1, HRNR, HSPA1B, HSPA1L, HSPA2, HSPA5, HSPA6, HSPA8, IGSF22, JAKMIP2, JUP, KATNAL2, KCNJ2, LMNA, LOC391722, MAST1, MATR3, MLLT6, MTM1, MYH9, NEFH, NF2, NIPBL, NPM1, NUMA1,
PDCD10, PIH1D2, POLDIP3, PRDX1, PRX, RFC4, RPL10A, RPLP2, RUFY1, SMARCE1, SPACA7, STPG2, SYNE1, TOP2A, TOP2B, TRAPPC8, TRIM16, TRIM16L, TRIM27, TRIM39, TUBA1C, TUBA3E, TUBB, TUBB2A, TUBB4B,
TUBB6, UBA52, VIM
